# Arthrogryposis multiplex congenita

Organism: Homo sapiens
Source: Enrichr library Rare Diseases GeneRIF Gene Lists
Set type: genes associated with a disease
Resource: https://www.ncbi.nlm.nih.gov/gene/about-generif

Genes (79):
ADAM22, ADCY6, ADGRG6, ALDOA, BICD2, CHRNA1, CHRNB1, CHRND, CHRNG, CHST14, CNTNAP1, COL1A1, COL4A1, CREBBP, DYNC1H1, ECEL1, ERBB3, ERCC5, ERCC6, ERGIC1, ERLIN2, FKBP10, GBE1, GFM2, GLDN,
GLE1, IBA57, KAT6B, KLHL3, KLHL40, LGI4, LITAF, LMNA, MAGEL2, MTM1, MUSK, MYBPC1, MYBPC3, MYH1, MYH2, MYH3, MYH8, MYOD1, NALCN, NEB, PDHA1, PI4KA, PIEZO2, PIP5K1C, PLOD2,
PLOD3, PMP22, RAPSN, RYR1, SCN4A, SEMA3A, SLC18A3, SLC35A3, SLC5A7, SLC6A9, SYNE1, TGFB3, TGFBR2, TMEM70, TNNI2, TNNT3, TPM2, TRPV4, TTN, TUBB2A, TUBB2B, UBA1, UNC50, VIPAS39, VPS33B,
WNK1, ZBTB42, ZC4H2, ZMPSTE24
